17023518-Table1
Homo sapiens, Harmonizome dataset GeneSigDB Published Gene Signatures

Study: PMID:17023518
Link: http://genesigdb.org/genesigdb/signaturedetail.jsp?signatureId=17023518-Table1
Set type: PubMedID
Association: gene-PubMedID associations by PubMedID of publication reporting gene signature
Measurement: association by data aggregation

Genes (21):
C3AR1 CCL2 CCL3 CCNB1 CCND1 CCNE1 CDK1 CFB CXCL1 CXCL5 CXCR4 FGF1 FGFR1 FLT3 GJB4 HCAR2 LILRB4 MMP15 MMP2 PGF PTGER4
